Compound: NAPITANE
Species: Homo sapiens
Database: Probes & Drugs

Targets (6):
- ADRA1A (adrenoceptor alpha 1A): biochemical pActivity 6.97
- ADRA1B (adrenoceptor alpha 1B): biochemical pActivity 6.97
- ADRA1D (adrenoceptor alpha 1D): biochemical pActivity 6.97
- ADRA2A (adrenoceptor alpha 2A): biochemical pActivity 8.17
- ADRA2B (adrenoceptor alpha 2B): biochemical pActivity 8.17
- ADRA2C (adrenoceptor alpha 2C): biochemical pActivity 8.17
